GO term: cerebral cortex cell migration
Species: Bos taurus
Database: Gene Ontology annotations
Description: The orderly movement of cells from one site to another in the cerebral cortex.
Identifier: GO:0021795
Parent terms: is a telencephalon cell migration; part of cerebral cortex development
Child terms with annotated genes: cerebral cortex radially oriented cell migration (11)
Aspect: biological process
Evidence codes: IEA electronic annotation

Genes annotated directly (3):
- DIXDC1 (DIX domain containing 1): involved in, IEA
- HTR6 (5-hydroxytryptamine receptor 6): involved in, IEA
- EFHC1 (EF-hand domain containing 1): involved in, IEA

Further genes annotated to more specific terms (10):
ADGRG1 CDK5R1 DAB2IP LAMB1 MBOAT7 NDEL1 RELN RTN4 SRGAP2 SUN2
